Organism: Homo sapiens
Source: Enrichr library DisGeNET
Set type: genes associated with a disease
Resource: https://www.disgenet.org

Genes (12):
- FTL (ferritin light chain)
- PRRT2 (proline rich transmembrane protein 2)
- PDGFB (platelet derived growth factor subunit B)
- THAP1 (THAP domain containing 1)
- PRKRA (protein activator of interferon induced protein kinase EIF2AK2)
- KCTD17 (potassium channel tetramerization domain containing 17)
- KMT2B (lysine methyltransferase 2B)
- TOR1A (torsin family 1 member A)
- COL6A3 (collagen type VI alpha 3 chain)
- TUBB3 (tubulin beta 3 class III)
- TUBB4A (tubulin beta 4A class IVa)
- GNAL (G protein subunit alpha L)

Gene set: Laryngeal dystonia
